# osteomalacia

Organism: Rattus norvegicus
Source: Alliance of Genome Resources disease annotations
Evidence codes: IEA electronic annotation

A bone remodeling disease that has material basis in a vitamin D deficiency which results in softening located in bone.

Associated genes (4):
- Alpl (alkaline phosphatase, biomineralization associated): implicated via orthology, IEA based on PHO8 (Sce)
- Alpp (alkaline phosphatase, placental): implicated via orthology, IEA based on PHO8 (Sce)
- Alpi (alkaline phosphatase, intestinal): implicated via orthology, IEA based on PHO8 (Sce)
- Akp3 (alkaline phosphatase 3, intestine, not Mn requiring): implicated via orthology, IEA based on PHO8 (Sce)

Identifier: DOID:10573
Synonyms: adult rickets
Parent terms: is a bone remodeling disease; is a rickets
